# protein autoprocessing (GO:0016540)

Organism: Homo sapiens
Source: miEAA, GO Annotations indirect mature

microRNAs (267):
hsa-let-7a-5p, hsa-let-7b-5p, hsa-let-7c-5p, hsa-let-7d-5p, hsa-let-7e-5p, hsa-let-7f-5p, hsa-let-7g-5p, hsa-let-7i-5p, hsa-miR-100-5p, hsa-miR-10a-5p, hsa-miR-1182, hsa-miR-1193, hsa-miR-1208, hsa-miR-1224-3p, hsa-miR-1226-5p, hsa-miR-1236-3p, hsa-miR-124-3p, hsa-miR-1249-5p, hsa-miR-1252-3p, hsa-miR-1257, hsa-miR-125a-3p, hsa-miR-125a-5p, hsa-miR-125b-5p, hsa-miR-1270, hsa-miR-1277-5p,
hsa-miR-1278, hsa-miR-1295b-5p, hsa-miR-1299, hsa-miR-1303, hsa-miR-1304-3p, hsa-miR-1304-5p, hsa-miR-1307-3p, hsa-miR-1343-5p, hsa-miR-145-5p, hsa-miR-15a-5p, hsa-miR-16-5p, hsa-miR-17-3p, hsa-miR-1827, hsa-miR-186-5p, hsa-miR-1908-5p, hsa-miR-1912-3p, hsa-miR-1915-3p, hsa-miR-1915-5p, hsa-miR-192-5p, hsa-miR-193a-3p, hsa-miR-193a-5p, hsa-miR-193b-3p, hsa-miR-193b-5p, hsa-miR-199a-3p, hsa-miR-199b-3p,
hsa-miR-202-3p, hsa-miR-202-5p, hsa-miR-203b-3p, hsa-miR-204-5p, hsa-miR-21-5p, hsa-miR-211-5p, hsa-miR-212-5p, hsa-miR-215-5p, hsa-miR-222-5p, hsa-miR-2681-5p, hsa-miR-2682-3p, hsa-miR-26b-5p, hsa-miR-2861, hsa-miR-299-3p, hsa-miR-29a-3p, hsa-miR-29b-3p, hsa-miR-29c-3p, hsa-miR-30a-3p, hsa-miR-30a-5p, hsa-miR-30d-3p, hsa-miR-30e-3p, hsa-miR-31-5p, hsa-miR-3120-3p, hsa-miR-3126-5p, hsa-miR-3128,
hsa-miR-3129-5p, hsa-miR-3144-3p, hsa-miR-3150a-3p, hsa-miR-3152-5p, hsa-miR-3165, hsa-miR-3174, hsa-miR-3175, hsa-miR-330-5p, hsa-miR-335-3p, hsa-miR-335-5p, hsa-miR-337-3p, hsa-miR-33b-3p, hsa-miR-342-5p, hsa-miR-34a-5p, hsa-miR-3612, hsa-miR-362-5p, hsa-miR-3662, hsa-miR-3663-5p, hsa-miR-3665, hsa-miR-367-5p, hsa-miR-3688-3p, hsa-miR-369-3p, hsa-miR-370-5p, hsa-miR-3714, hsa-miR-374a-5p,
hsa-miR-374b-5p, hsa-miR-376a-3p, hsa-miR-376b-3p, hsa-miR-378a-3p, hsa-miR-378a-5p, hsa-miR-378b, hsa-miR-378c, hsa-miR-378d, hsa-miR-378e, hsa-miR-378f, hsa-miR-378h, hsa-miR-378i, hsa-miR-3910, hsa-miR-3934-5p, hsa-miR-3938, hsa-miR-3976, hsa-miR-411-5p, hsa-miR-412-3p, hsa-miR-422a, hsa-miR-4261, hsa-miR-4284, hsa-miR-4312, hsa-miR-4423-5p, hsa-miR-4427, hsa-miR-4446-3p,
hsa-miR-4458, hsa-miR-4470, hsa-miR-4500, hsa-miR-4510, hsa-miR-4536-5p, hsa-miR-4635, hsa-miR-4638-3p, hsa-miR-4638-5p, hsa-miR-4651, hsa-miR-4656, hsa-miR-4664-5p, hsa-miR-4667-5p, hsa-miR-4680-5p, hsa-miR-4695-5p, hsa-miR-4700-5p, hsa-miR-4712-3p, hsa-miR-4721, hsa-miR-4726-3p, hsa-miR-4736, hsa-miR-4738-3p, hsa-miR-4740-3p, hsa-miR-4742-3p, hsa-miR-4755-5p, hsa-miR-4757-5p, hsa-miR-4772-3p,
hsa-miR-4782-5p, hsa-miR-4802-5p, hsa-miR-483-5p, hsa-miR-486-5p, hsa-miR-5006-3p, hsa-miR-500b-3p, hsa-miR-500b-5p, hsa-miR-501-5p, hsa-miR-506-3p, hsa-miR-512-5p, hsa-miR-515-3p, hsa-miR-515-5p, hsa-miR-516b-5p, hsa-miR-519d-5p, hsa-miR-519e-3p, hsa-miR-519e-5p, hsa-miR-522-3p, hsa-miR-545-3p, hsa-miR-545-5p, hsa-miR-548ao-5p, hsa-miR-548ax, hsa-miR-548b-3p, hsa-miR-548c-3p, hsa-miR-5585-5p, hsa-miR-5586-3p,
hsa-miR-559, hsa-miR-5682, hsa-miR-5692b, hsa-miR-5692c, hsa-miR-5695, hsa-miR-5706, hsa-miR-589-5p, hsa-miR-608, hsa-miR-6082, hsa-miR-6127, hsa-miR-6129, hsa-miR-6130, hsa-miR-6131, hsa-miR-6133, hsa-miR-619-5p, hsa-miR-620, hsa-miR-623, hsa-miR-624-3p, hsa-miR-640, hsa-miR-650, hsa-miR-6501-5p, hsa-miR-6506-5p, hsa-miR-6515-3p, hsa-miR-6515-5p, hsa-miR-658,
hsa-miR-663a, hsa-miR-6715b-3p, hsa-miR-6734-5p, hsa-miR-6737-5p, hsa-miR-6741-3p, hsa-miR-6742-5p, hsa-miR-6744-3p, hsa-miR-6747-5p, hsa-miR-6754-3p, hsa-miR-6758-5p, hsa-miR-6760-3p, hsa-miR-6761-5p, hsa-miR-6763-5p, hsa-miR-6764-5p, hsa-miR-6778-3p, hsa-miR-6781-3p, hsa-miR-6787-5p, hsa-miR-6790-3p, hsa-miR-6797-5p, hsa-miR-6808-5p, hsa-miR-6812-5p, hsa-miR-6813-3p, hsa-miR-6819-3p, hsa-miR-6819-5p, hsa-miR-6821-3p,
hsa-miR-6825-5p, hsa-miR-6832-3p, hsa-miR-6834-5p, hsa-miR-6836-3p, hsa-miR-6837-3p, hsa-miR-6852-5p, hsa-miR-6856-5p, hsa-miR-6864-5p, hsa-miR-6866-5p, hsa-miR-6871-3p, hsa-miR-6873-5p, hsa-miR-6875-5p, hsa-miR-6877-3p, hsa-miR-6878-3p, hsa-miR-6882-5p, hsa-miR-6890-3p, hsa-miR-6893-5p, hsa-miR-7106-5p, hsa-miR-7107-5p, hsa-miR-7151-5p, hsa-miR-7152-5p, hsa-miR-7153-3p, hsa-miR-7158-3p, hsa-miR-744-3p, hsa-miR-744-5p,
hsa-miR-759, hsa-miR-764, hsa-miR-765, hsa-miR-7845-5p, hsa-miR-7851-3p, hsa-miR-8055, hsa-miR-8056, hsa-miR-8066, hsa-miR-8080, hsa-miR-8089, hsa-miR-875-5p, hsa-miR-892b, hsa-miR-935, hsa-miR-936, hsa-miR-939-5p, hsa-miR-940, hsa-miR-98-5p
